Organism: Danio rerio
Source: ZFIN single-gene phenotypes, by affected structure or process
Aspect: biological process

Genes whose perturbation gives this phenotype (1):
- slc16a2 (solute carrier family 16 member 2): (disrupted) y1Tg + MO5-slc16a2 ZDB-PUB-140601-8

Phenotype: cerebellum vasculature development
The process whose specific outcome is the progression of the vasculature of the cerebellum over time, from its formation to the mature structure.
Identifier: GO:0061300
Parent terms: is a vasculature development
